# urethritis

Organism: Homo sapiens
Source: Harmonizome dataset DISEASES Text-mining Gene-Disease Association Evidence Scores
Set type: disease
Association: gene-disease associations from automated text-mining of biomedical literature
Measurement: association by text-mining

Genes (58):
- PHB2 (prohibitin 2)
- CD79A (CD79a molecule)
- MRAP (melanocortin 2 receptor accessory protein)
- RPL4 (ribosomal protein L4)
- TLR6 (toll like receptor 6)
- NPL (N-acetylneuraminate pyruvate lyase)
- TTC39A (tetratricopeptide repeat domain 39A)
- EXTL3 (exostosin like glycosyltransferase 3)
- LUZP4 (leucine zipper protein 4)
- TLR1 (toll like receptor 1)
- GNB1 (G protein subunit beta 1)
- ZNF224 (zinc finger protein 224)
- CLPB (ClpB family mitochondrial disaggregase)
- ALLC (allantoicase)
- WNT10A (Wnt family member 10A)
- DRAM1 (DNA damage regulated autophagy modulator 1)
- PDE6A (phosphodiesterase 6A)
- FLNA (filamin A)
- CD4 (CD4 molecule)
- ZBTB32 (zinc finger and BTB domain containing 32)
- MAPK10 (mitogen-activated protein kinase 10)
- SLC25A18 (solute carrier family 25 member 18)
- HSPD1 (heat shock protein family D (Hsp60) member 1)
- MINK1 (misshapen like kinase 1)
- KLK3 (kallikrein related peptidase 3)
- HLA-B (major histocompatibility complex, class I, B)
- BLVRB (biliverdin reductase B)
- MTSS1 (MTSS I-BAR domain containing 1)
- ELANE (elastase, neutrophil expressed)
- ADH1A (alcohol dehydrogenase 1A (class I), alpha polypeptide)
- NDUFB9 (NADH:ubiquinone oxidoreductase subunit B9)
- HLA-C (major histocompatibility complex, class I, C)
- B4GALNT2 (beta-1,4-N-acetyl-galactosaminyltransferase 2 (SID blood group))
- BMP2K (BMP2 inducible kinase)
- YME1L1 (YME1 like 1 ATPase)
- LTF (lactotransferrin)
- TBX3 (T-box transcription factor 3)
- ASGR2 (asialoglycoprotein receptor 2)
- ANXA4 (annexin A4)
- ARSA (arylsulfatase A)
- ASGR1 (asialoglycoprotein receptor 1)
- CXCL8 (C-X-C motif chemokine ligand 8)
- UNG (uracil DNA glycosylase)
- C3 (complement C3)
- CSF2RA (colony stimulating factor 2 receptor subunit alpha)
- TLR2 (toll like receptor 2)
- MARK2 (microtubule affinity regulating kinase 2)
- AK6 (adenylate kinase 6)
- IGLV2-8 (immunoglobulin lambda variable 2-8)
- S100P (S100 calcium binding protein P)
- MN1 (MN1 proto-oncogene, transcriptional regulator)
- CLEC2A (C-type lectin domain family 2 member A)
- CRP (C-reactive protein)
- NDUFS3 (NADH:ubiquinone oxidoreductase core subunit S3)
- NFKB1 (nuclear factor kappa B subunit 1)
- B4GALT5 (beta-1,4-galactosyltransferase 5)
- IKBKB (inhibitor of nuclear factor kappa B kinase subunit beta)
- BCKDHA (branched chain keto acid dehydrogenase E1 subunit alpha)
